# maturity-onset diabetes of the young type 8

Organism: Homo sapiens
Source: Alliance of Genome Resources disease annotations
Evidence codes: IAGP association of genotype and phenotype

A maturity-onset diabetes of the young that has material basis in frameshift deletions in the variable number of tandem repeats of the CEL gene om chromosome 9q34.13.

Associated genes (1):
- CEL (carboxyl ester lipase): implicated, IAGP

Identifier: DOID:0111105
Synonyms: CEL-RELATED DISORDER; diabetes and pancreatic exocrine; diabetes and pancreatic exocrine dysfunction; Diabetes-Pancreatic Exocrine Dysfunction Syndrome; DPED; maturity-onset diabetes of the young type 8 with exocrine dysfunction
Parent terms: is a maturity-onset diabetes of the young
